Panel: Autoimmune Lymphoproliferative Syndrome
Species: Homo sapiens
Database: PanelApp Australia gene panels (green: diagnostic grade; amber: borderline; red: low evidence)
Parent terms: is a Immunological disorders

Genes on the panel (20):
- ADA2 (adenosine deaminase 2): green, (biallelic; Vasculitis, autoinflammation, immunodeficiency, and hematologic defects syndrome	MIM#615688) PMID:39060684 PMID:29271561
- CASP10 (caspase 10): amber, (monoallelic; Autoimmune lymphoproliferative syndrome, type II MIM#603909) PMID:34329798 PMID:34384744
- CASP8 (caspase 8): green, (biallelic; Autoimmune lymphoproliferative syndrome, type IIB  MIM#607271) PMID:12353035 PMID:25814141
- CTLA4 (cytotoxic T-lymphocyte associated protein 4): green, (monoallelic; Immune dysregulation with autoimmunity, immunodeficiency, and lymphoproliferation MIM#616100; autoimmune lymphoproliferative syndrome due to CTLA4 haploinsuffic) PMID:39060684 PMID:38302222
- FADD (Fas associated via death domain): green, (biallelic; FADD-related immunodeficiency MONDO:0013408) PMID:21109225 PMID:25794656
- FAS (Fas cell surface death receptor): green, (both monoallelic and biallelic (but biallelic mutations cause a more severe disease form); Autoimmune lymphoproliferative syndrome, type IA	MIM#601859)
- FASLG (Fas ligand): green, (biallelic; Autoimmune lymphoproliferative syndrome, type IB	MIM#601859) PMID:16627752 PMID:17605793
- IKZF1 (IKAROS family zinc finger 1): green, (monoallelic; Immunodeficiency, common variable, 13 MIM# 616873; recurrent bacterial respiratory infections)
- ITK (IL2 inducible T cell kinase): green, (biallelic; Lymphoproliferative syndrome 1	MIM#613011) PMID:19425169 PMID:22289921
- KRAS (KRas proto-oncogene, GTPase): green, (monoallelic; RAS-associated autoimmune leukoproliferative disorder	MIM#614470) PMID:27577878 PMID:39060684
- LRBA (LPS responsive beige-like anchor protein): green, (biallelic; Immunodeficiency, common variable, 8, with autoimmunity	MIM#614700) PMID:38302222 PMID:25931386
- MAGT1 (magnesium transporter 1): green, (x-linked; Immunodeficiency, X-linked, with magnesium defect, Epstein-Barr virus infection and neoplasia	MIM#300853) PMID:39060684 PMID:25956530
- NFKB1 (nuclear factor kappa B subunit 1): green, (monoallelic; Immunodeficiency, common variable, 12 MIM# 616576)
- NFKB2 (nuclear factor kappa B subunit 2): green, (monoallelic; Immunodeficiency, common variable, 10 MIM# 615577)
- NRAS (NRAS proto-oncogene, GTPase): green, (monoallelic; autoimmune lymphoproliferative syndrome type 4 MONDO:0013767) PMID:39060684 PMID:17517660
- PIK3CD (phosphatidylinositol-4,5-bisphosphate 3-kinase catalytic subunit delta): green, (both monoallelic and biallelic; Immunodeficiency 14B, autosomal recessive, MIM# 619281; Immunodeficiency 14A, autosomal dominant, MIM# 615513)
- PIK3R1 (phosphoinositide-3-kinase regulatory subunit 1): green, (monoallelic; Immunodeficiency 36, MIM# 616005)
- PRKCD (protein kinase C delta): green, (biallelic; Autoimmune lymphoproliferative syndrome, type III	MIM#615559) PMID:37794137
- RASGRP1 (RAS guanyl releasing protein 1): amber, (biallelic; Immunodeficiency 64	MIM#618534) PMID:29155103 PMID:39752212
- STAT3 (signal transducer and activator of transcription 3): green, (monoallelic; Autoimmune disease, multisystem, infantile-onset, 1	MIM#615952; STAT3-related early-onset multisystem autoimmune disease MONDO:0014414) PMID:36228738
